# ML098 Analog

Organism: Homo sapiens
Source: Probes & Drugs

Targets (4):
- NR2F2 (nuclear receptor subfamily 2 group F member 2): cellular pActivity 5.05
- AMPC: biochemical pActivity 6.2
- RORC (RAR related orphan receptor C): biochemical pActivity 5.45
- GLI1 (GLI family zinc finger 1): biochemical pActivity 5.07
